microRNA set: Frontotemporal dementia
Species: Homo sapiens
Database: miEAA, MNDR precursor

microRNAs (515):
hsa-mir-181d, hsa-mir-130b, hsa-mir-569, hsa-mir-520a, hsa-mir-92b, hsa-mir-487b, hsa-mir-16-1, hsa-mir-648, hsa-mir-1234, hsa-mir-499b, hsa-mir-517a, hsa-mir-145, hsa-mir-301a, hsa-mir-141, hsa-mir-297, hsa-mir-492, hsa-mir-26b, hsa-mir-570, hsa-mir-1-2, hsa-mir-204, hsa-mir-211, hsa-mir-378h, hsa-mir-637, hsa-mir-1909, hsa-mir-140,
hsa-mir-550b-1, hsa-mir-508, hsa-mir-378a, hsa-let-7b, hsa-mir-520d, hsa-mir-374b, hsa-mir-300, hsa-mir-1275, hsa-mir-185, hsa-mir-1233-1, hsa-mir-103a-2, hsa-mir-7-2, hsa-mir-130a, hsa-mir-148b, hsa-mir-33b, hsa-mir-16-2, hsa-mir-181b-2, hsa-mir-526a-2, hsa-mir-519e, hsa-mir-519a-2, hsa-mir-526b, hsa-mir-372, hsa-mir-574, hsa-mir-451a, hsa-mir-584,
hsa-mir-190b, hsa-mir-105-2, hsa-mir-3151, hsa-mir-599, hsa-mir-3186, hsa-mir-590, hsa-mir-223, hsa-mir-208b, hsa-mir-521-1, hsa-mir-593, hsa-mir-19b-2, hsa-mir-146b, hsa-mir-193a, hsa-mir-487a, hsa-mir-431, hsa-let-7a-2, hsa-mir-449b, hsa-mir-374a, hsa-mir-636, hsa-mir-103b-1, hsa-mir-516a-1, hsa-mir-614, hsa-mir-1227, hsa-mir-520b, hsa-mir-765,
hsa-mir-382, hsa-mir-19b-1, hsa-mir-150, hsa-mir-519a-1, hsa-mir-1302-6, hsa-mir-33a, hsa-mir-320e, hsa-let-7i, hsa-mir-451b, hsa-mir-625, hsa-mir-516b-2, hsa-mir-514a-3, hsa-mir-519c, hsa-mir-668, hsa-mir-557, hsa-mir-337, hsa-mir-491, hsa-mir-494, hsa-mir-196a-1, hsa-mir-642a, hsa-mir-1228, hsa-mir-205, hsa-mir-520f, hsa-mir-103b-2, hsa-mir-152,
hsa-mir-200b, hsa-mir-129-1, hsa-mir-3179-2, hsa-mir-30a, hsa-mir-181a-1, hsa-mir-1299, hsa-mir-450a-2, hsa-mir-376c, hsa-mir-509-3, hsa-mir-134, hsa-mir-571, hsa-mir-548a-3, hsa-mir-212, hsa-mir-194-1, hsa-mir-296, hsa-mir-583, hsa-mir-513a-2, hsa-mir-450a-1, hsa-mir-518e, hsa-mir-1266, hsa-mir-874, hsa-mir-128-1, hsa-mir-27a, hsa-mir-1302-5, hsa-mir-217,
hsa-mir-23b, hsa-mir-30d, hsa-mir-99a, hsa-mir-539, hsa-mir-34a, hsa-mir-9-1, hsa-mir-149, hsa-mir-425, hsa-mir-615, hsa-mir-516a-2, hsa-mir-193b, hsa-mir-572, hsa-mir-98, hsa-mir-608, hsa-mir-550b-2, hsa-mir-215, hsa-mir-125b-1, hsa-mir-370, hsa-mir-192, hsa-mir-422a, hsa-mir-1297, hsa-mir-126, hsa-mir-103a-1, hsa-let-7e, hsa-mir-1290,
hsa-mir-941-4, hsa-mir-519d, hsa-mir-658, hsa-mir-1258, hsa-mir-601, hsa-mir-214, hsa-mir-320b-1, hsa-mir-378d-1, hsa-mir-147b, hsa-mir-1233-2, hsa-mir-320d-2, hsa-mir-1256, hsa-mir-208a, hsa-mir-567, hsa-mir-100, hsa-mir-299, hsa-mir-499a, hsa-mir-182, hsa-mir-301b, hsa-mir-744, hsa-mir-22, hsa-mir-146a, hsa-mir-346, hsa-mir-383, hsa-mir-375,
hsa-mir-708, hsa-mir-15a, hsa-mir-216b, hsa-mir-29c, hsa-mir-330, hsa-mir-323a, hsa-mir-106b, hsa-mir-506, hsa-mir-376a-2, hsa-mir-3179-3, hsa-mir-99b, hsa-let-7f-2, hsa-mir-647, hsa-mir-129-2, hsa-mir-454, hsa-mir-652, hsa-mir-200a, hsa-mir-154, hsa-mir-526a-1, hsa-mir-139, hsa-mir-24-1, hsa-mir-1271, hsa-mir-199a-2, hsa-mir-320c-1, hsa-mir-616,
hsa-mir-144, hsa-mir-151b, hsa-mir-1305, hsa-mir-488, hsa-mir-124-3, hsa-mir-767, hsa-mir-20b, hsa-mir-1302-3, hsa-mir-323b, hsa-mir-378g, hsa-mir-206, hsa-mir-544b, hsa-mir-518b, hsa-mir-592, hsa-mir-196b, hsa-mir-520c, hsa-mir-133a-1, hsa-mir-143, hsa-mir-19a, hsa-mir-125a, hsa-mir-29a, hsa-mir-339, hsa-mir-190a, hsa-mir-136, hsa-mir-500b,
hsa-mir-28, hsa-mir-942, hsa-mir-378c, hsa-mir-30b, hsa-mir-20a, hsa-mir-548d-2, hsa-mir-1207, hsa-mir-384, hsa-mir-135a-1, hsa-mir-197, hsa-let-7f-1, hsa-mir-3130-1, hsa-mir-30e, hsa-mir-183, hsa-mir-302c, hsa-mir-561, hsa-mir-365a, hsa-mir-186, hsa-let-7a-1, hsa-mir-367, hsa-mir-512-2, hsa-mir-93, hsa-mir-345, hsa-mir-548b, hsa-mir-650,
hsa-mir-1302-8, hsa-mir-500a, hsa-mir-181c, hsa-mir-510, hsa-mir-1286, hsa-mir-361, hsa-mir-101-1, hsa-mir-335, hsa-mir-3163, hsa-mir-3196, hsa-mir-532, hsa-mir-548d-1, hsa-mir-449a, hsa-mir-612, hsa-mir-1302-1, hsa-mir-2355, hsa-mir-663b, hsa-let-7d, hsa-mir-222, hsa-mir-378d-2, hsa-mir-138-1, hsa-mir-624, hsa-mir-196a-2, hsa-mir-7-3, hsa-mir-3148,
hsa-mir-633, hsa-mir-298, hsa-mir-378e, hsa-mir-106a, hsa-mir-181b-1, hsa-mir-329-1, hsa-mir-498, hsa-mir-125b-2, hsa-mir-622, hsa-mir-455, hsa-mir-2110, hsa-mir-621, hsa-mir-518a-2, hsa-mir-550a-2, hsa-mir-513b, hsa-mir-432, hsa-mir-433, hsa-mir-630, hsa-mir-9-2, hsa-mir-320c-2, hsa-mir-3940, hsa-mir-381, hsa-mir-675, hsa-mir-495, hsa-mir-1179,
hsa-mir-596, hsa-mir-32, hsa-mir-326, hsa-mir-3179-1, hsa-mir-1246, hsa-mir-153-2, hsa-mir-320d-1, hsa-mir-210, hsa-mir-148a, hsa-mir-191, hsa-mir-629, hsa-mir-26a-1, hsa-mir-1915, hsa-mir-369, hsa-mir-21, hsa-mir-602, hsa-mir-221, hsa-mir-331, hsa-mir-873, hsa-mir-659, hsa-mir-200c, hsa-mir-1302-7, hsa-mir-1285-2, hsa-mir-504, hsa-mir-320a,
hsa-mir-493, hsa-mir-448, hsa-mir-655, hsa-mir-137, hsa-mir-128-2, hsa-mir-95, hsa-mir-1322, hsa-mir-411, hsa-mir-10b, hsa-mir-657, hsa-mir-199b, hsa-mir-376a-1, hsa-mir-18a, hsa-mir-187, hsa-mir-522, hsa-mir-449c, hsa-mir-552, hsa-mir-512-1, hsa-mir-7-1, hsa-mir-628, hsa-mir-379, hsa-mir-27b, hsa-mir-1285-1, hsa-mir-660, hsa-mir-324,
hsa-mir-941-1, hsa-mir-363, hsa-mir-24-2, hsa-mir-518c, hsa-mir-514a-2, hsa-mir-325, hsa-mir-378b, hsa-mir-766, hsa-mir-452, hsa-mir-34b, hsa-mir-3130-2, hsa-mir-138-2, hsa-mir-302d, hsa-mir-155, hsa-mir-124-1, hsa-mir-671, hsa-mir-9-3, hsa-mir-575, hsa-mir-218-2, hsa-mir-142, hsa-mir-1302-2, hsa-let-7c, hsa-mir-23a, hsa-mir-1827, hsa-let-7g,
hsa-mir-509-2, hsa-mir-520e, hsa-mir-340, hsa-mir-199a-1, hsa-mir-638, hsa-mir-509-1, hsa-mir-548a-2, hsa-mir-760, hsa-mir-548a-1, hsa-mir-1301, hsa-mir-96, hsa-let-7a-3, hsa-mir-302f, hsa-mir-17, hsa-mir-503, hsa-mir-646, hsa-mir-410, hsa-mir-127, hsa-mir-507, hsa-mir-944, hsa-mir-18b, hsa-mir-26a-2, hsa-mir-328, hsa-mir-941-3, hsa-mir-1303,
hsa-mir-548c, hsa-mir-544a, hsa-mir-518f, hsa-mir-513c, hsa-mir-564, hsa-mir-523, hsa-mir-15b, hsa-mir-92a-2, hsa-mir-2861, hsa-mir-516b-1, hsa-mir-365b, hsa-mir-133a-2, hsa-mir-373, hsa-mir-29b-2, hsa-mir-513a-1, hsa-mir-224, hsa-mir-525, hsa-mir-1183, hsa-mir-329-2, hsa-mir-885, hsa-mir-617, hsa-mir-1296, hsa-mir-542, hsa-mir-132, hsa-mir-198,
hsa-mir-124-2, hsa-mir-663a, hsa-mir-1249, hsa-mir-517c, hsa-mir-30c-1, hsa-mir-107, hsa-mir-1302-4, hsa-mir-1471, hsa-mir-181a-2, hsa-mir-216a, hsa-mir-30c-2, hsa-mir-642b, hsa-mir-758, hsa-mir-501, hsa-mir-520h, hsa-mir-933, hsa-mir-376b, hsa-mir-550a-1, hsa-mir-133b, hsa-mir-151a, hsa-mir-1224, hsa-mir-362, hsa-mir-603, hsa-mir-342, hsa-mir-711,
hsa-mir-429, hsa-mir-421, hsa-mir-184, hsa-mir-661, hsa-mir-550a-3, hsa-mir-378i, hsa-mir-194-2, hsa-mir-202, hsa-mir-1260a, hsa-mir-25, hsa-mir-105-1, hsa-mir-514a-1, hsa-mir-218-1, hsa-mir-520g, hsa-mir-195, hsa-mir-521-2, hsa-mir-423, hsa-mir-1293, hsa-mir-1181, hsa-mir-450b, hsa-mir-505, hsa-mir-378f, hsa-mir-1273c, hsa-mir-515-1, hsa-mir-640,
hsa-mir-483, hsa-mir-1245b, hsa-mir-147a, hsa-mir-135a-2, hsa-mir-188, hsa-mir-484, hsa-mir-1-1, hsa-mir-122, hsa-mir-922, hsa-mir-10a, hsa-mir-101-2, hsa-mir-371a, hsa-mir-29b-1, hsa-mir-3157, hsa-mir-518a-1, hsa-mir-34c, hsa-mir-409, hsa-mir-598, hsa-mir-302e, hsa-mir-338, hsa-mir-515-2, hsa-mir-524, hsa-mir-31, hsa-mir-302b, hsa-mir-519b,
hsa-mir-135b, hsa-mir-490, hsa-mir-153-1, hsa-mir-92a-1, hsa-mir-485, hsa-mir-424, hsa-mir-632, hsa-mir-302a, hsa-mir-377, hsa-mir-497, hsa-mir-502, hsa-mir-1229, hsa-mir-605, hsa-mir-489, hsa-mir-320b-2
